Organism: Mus musculus (genes given as human orthologs)
Source: Harmonizome dataset MPO Gene-Phenotype Associations
Set type: phenotype
Association: gene-phenotype associations from phenotyping studies of knockout mice
Measurement: association by various assays depending on phenotype

Genes (207):
ABCA3, ACKR3, ACVR2B, ADA, ADAM17, ADRA2B, ALDH1A2, ALX1, AMER1, ANO1, ATF2, ATOH1, ATP2A1, ATXN1L, CAPRIN1, CDK5, CDKN1C, CELSR3, CHAT, CHRD, CHRNG, CLIP3, COMT, CUX1, CYLD,
CYP1A2, DAAM1, DACH1, DBX1, DHCR7, DLG1, DLX2, DOCK1, DVL2, DVL3, ECEL1, EDN1, EDN2, EDNRB, EGFL7, EGFR, EIF4E2, EP300, EPAS1, EPHA3, EPO, ERBB2, ERBB3, ERRFI1, FBXW8,
FGF18, FGF8, FGF9, FGFRL1, FKBP8, FOSL2, FOXG1, FST, FSTL1, FZD3, GAD1, GBA1, GBX2, GIT1, GJA1, GPR4, GREM1, GRID2, GRIN1, GSX2, HBA1, HDAC2, HIF1A, HIF1AN, HIKESHI,
HMOX2, HOXA1, HOXA5, HSPA5, IFT25, IFT27, IGF1R, IGF2R, ILF3, INPPL1, INSM1, ITGB1, JAG2, JMJD6, JUN, KAT6A, KCNJ2, KDM6B, KIF5A, KIFAP3, KLF7, LAMA4, LDB3, LGR5, LHX5,
LIF, LMF1, LOX, LPCAT1, LPL, LRP2, LRP4, LTBP1, LUZP1, MAFB, MAN1A2, MAPK6, MAPK8IP3, MB, MEX3C, MKS1, MN1, MSX1, MUC5B, MUSK, MYC, MYOG, NBEA, NDN, NDST1,
NEDD4L, NFIB, NOS3, NPAS3, NPR2, NR3C1, NRG1, OLIG3, PAX3, PBX3, PDPN, PDS5B, PFKM, PHF14, PHOX2A, PHOX2B, PITX2, PKDCC, PLXND1, POLB, POU2F2, POU3F1, PROP1, PROX1, PRRX1,
PTF1A, PTHLH, RB1, RIPPLY3, ROBO3, ROR1, ROR2, RSPO2, RUNX2, RYK, RYR1, SAFB, SCN2A, SCNN1A, SFTPB, SLC17A6, SLC18A3, SLC27A4, SLC5A3, SLC5A7, SMARCA4, SMPD3, SNX5, SOD2, SOX10,
SOX11, SOX18, SOX5, SP7, SS18, STAR, STIM1, STK40, SYNE1, TAL1, TCF21, TFRC, TGFB2, TGFB3, TH, TLX3, TMEM38B, TMTC3, TRIP11, TRPS1, TTN, USP1, VEGFA, WNT2, XBP1,
XDH, XRCC2, YBX1, YWHAE, YY1, ZEB1, ZNF148

Gene list: abnormal oxygen level
any anomaly in the concentration of the gaseous element that is essential for animal and plant life (Mammalian Phenotype Ontology, MP_0001574)
Link: http://www.informatics.jax.org/searches/Phat.cgi?id=MP:0001574
